LL-202
Homo sapiens, Harmonizome dataset CTD Gene-Chemical Interactions

Link: http://ctdbase.org/detail.go?type=chem&acc=C000589248
Set type: chemical
Association: gene-chemical associations by manual literature curation
Measurement: association by literature curation

Genes (11):
BAX BCL2 BID CASP9 CCNB1 CCNH CDC25C CDK1 CDK7 CDKN1A PARP1
